# naso-lacrimal duct

Organism: Mus musculus
Source: Alliance of Genome Resources curated wild-type expression
Aspect: anatomical structure

Genes expressed here (51):
- Abr (active BCR-related gene): (TS23, RNA in situ) PMID:21267068
- Adam10 (a disintegrin and metallopeptidase domain 10): (TS23, RNA in situ) PMID:21267068
- Adgra3 (adhesion G protein-coupled receptor A3): (TS23, RNA in situ) PMID:21267068
- Apex1 (apurinic/apyrimidinic endonuclease 1): (TS23, RNA in situ) PMID:21267068
- Arl8b (ADP-ribosylation factor-like 8B): (TS23, RNA in situ) PMID:21267068
- Asns (asparagine synthetase): (TS23, RNA in situ) PMID:21267068
- Barx2 (BarH-like homeobox 2): (TS23, RNA in situ) PMID:21267068
- BC006965 (cDNA sequence BC006965): (TS23, RNA in situ) PMID:21267068
- Cblc (Cbl proto-oncogene c): (TS23, RNA in situ) PMID:21267068
- Ccdc3 (coiled-coil domain containing 3): (TS23, RNA in situ) PMID:21267068
- Cdh1 (cadherin 1): (TS28, immunohistochemistry) PMID:33141892
- Dlx1 (distal-less homeobox 1): (TS23, RNA in situ) PMID:21267068
- Dsg2 (desmoglein 2): (TS23, RNA in situ) PMID:21267068
- Dsp (desmoplakin): (TS23, RNA in situ) PMID:21267068
- Epcam (epithelial cell adhesion molecule): (TS23, RNA in situ) PMID:21267068
- Erbb2 (erb-b2 receptor tyrosine kinase 2): (TS23, RNA in situ) PMID:21267068
- Exo1 (exonuclease 1): (TS23, RNA in situ) PMID:21267068
- F11r (F11 receptor): (TS23, RNA in situ) PMID:21267068
- Fat2 (FAT atypical cadherin 2): (TS23, RNA in situ) PMID:21267068
- Fgf10 (fibroblast growth factor 10): (TS21, RNA in situ) PMID:10821755
- Fgf7 (fibroblast growth factor 7): (TS22, RNA in situ) PMID:10821755
- Firre (functional intergenic repeating RNA element): (TS23, RNA in situ) PMID:21267068
- Fras1 (Fraser extracellular matrix complex subunit 1): (TS23, RNA in situ) PMID:21267068
- Grb7 (growth factor receptor bound protein 7): (TS23, RNA in situ) PMID:21267068
- Has3 (hyaluronan synthase 3): (TS23, RNA in situ) PMID:21267068
- Igsf9 (immunoglobulin superfamily, member 9): (TS23, RNA in situ) PMID:21267068
- Kif13a (kinesin family member 13A): (TS23, RNA in situ) PMID:21267068
- Kpna1 (karyopherin subunit alpha 1): (TS23, RNA in situ) PMID:21267068
- Krt19 (keratin 19): (TS23, RNA in situ) PMID:21267068
- Krt5 (keratin 5): (TS23, RNA in situ) PMID:21267068
- Large2 (LARGE xylosyl- and glucuronyltransferase 2): (TS23, RNA in situ) PMID:21267068
- Lrrtm1 (leucine rich repeat transmembrane neuronal 1): (TS23, RNA in situ) PMID:21267068
- Mia (MIA SH3 domain containing): (TS23, RNA in situ) PMID:21267068
- Nbl1 (NBL1, DAN family BMP antagonist): (TS23, RNA in situ) PMID:21267068
- Nxpe2 (neurexophilin and PC-esterase domain family, member 2): (TS23, RNA in situ) PMID:21267068
- Otx1 (orthodenticle homeobox 1): (TS23, RNA in situ) PMID:21267068
- Pdgfa (platelet derived growth factor, alpha): (TS23, RNA in situ) PMID:21267068
- Phlda1 (pleckstrin homology like domain, family A, member 1): (TS23, RNA in situ) PMID:21267068
- Ppil1 (peptidylprolyl isomerase (cyclophilin)-like 1): (TS23, RNA in situ) PMID:21267068
- Prxl2a (peroxiredoxin like 2A): (TS23, RNA in situ) PMID:21267068
- Rab27b (RAB27B, member RAS oncogene family): (TS23, RNA in situ) PMID:21267068
- Rab38 (RAB38, member RAS oncogene family): (TS23, RNA in situ) PMID:21267068
- Serpinb5 (serine (or cysteine) peptidase inhibitor, clade B, member 5): (TS23, RNA in situ) PMID:21267068
- Serpinb6b (serine (or cysteine) peptidase inhibitor, clade B, member 6b): (TS23, RNA in situ) PMID:21267068
- Spry4 (sprouty RTK signaling antagonist 4): (TS23, RNA in situ) PMID:21267068
- Tmem14c (transmembrane protein 14C): (TS23, RNA in situ) PMID:21267068
- Tpd52 (tumor protein D52): (TS23, RNA in situ) PMID:21267068
- Trim2 (tripartite motif-containing 2): (TS23, RNA in situ) PMID:21267068
- Uqcrh (ubiquinol-cytochrome c reductase hinge protein): (TS23, RNA in situ) PMID:21267068
- Wdpcp (WD repeat containing planar cell polarity effector): (TS23, RNA in situ) PMID:21267068
- Zfp219 (zinc finger protein 219): (TS23, RNA in situ) PMID:21267068

Identifier: EMAPA:17853
Parent terms: part of lacrimal drainage system; part of face
